# TG(22:4(7Z,10Z,13Z,16Z)/20:3n6/o-18:0)

Organism: Homo sapiens
Source: Harmonizome dataset HMDB Metabolites of Enzymes
Set type: metabolite
Association: protein-metabolite associations by manual literature curation
Measurement: association by literature curation

Genes (34):
APOC3, CD36, MOGAT1, CPT1B, APOA5, MTTP, PNLIP, CES1, LIPG, PNLIPRP2, MOGAT2, PNPLA3, MOGAT3, APOA1, PNPLA4, LIPE, APOA4, PNLIPRP1, DGAT2, SLC27A1, CPT1A, APOB, P4HB, CPT2, LIPC,
LIPF, APOE, MGLL, CEL, CETP, DGAT1, PLB1, LPL, LIPA

Link: http://www.hmdb.ca/metabolites/HMDB54810
